Organism: Homo sapiens
Source: LncTarD

Targets, other relation (1):
- GSK3B (glycogen synthase kinase 3 beta): Hepatocellular carcinoma, phosphorylation, chemoresistance(+);tumorigenesis(+); PMID 29055955

Regulator (lncRNA or gene): HANR (ribosomal protein L13a pseudogene 20)
